Organism: Homo sapiens
Source: Enrichr library Rummagene signatures
Set type: gene sets mined from supplementary tables of open-access papers
Resource: https://rummagene.com/

Labelled down (61):
ABCA3 ABCC4 ACAD9 ACSL3 ACTR2 AIFM2 ALDH3B1 AP5Z1 APRT ATP5PB ATP5PD BCS1L BLTP3A CAD CCDC51 COG8 CPOX DHRS1 DHRS13 DNAAF5 ECSIT EDC4 FANCE FASTKD4 FLAD1
GATD3 GPAA1 IFT122 LPCAT4 MDN1 MYOF NDC1 NDUFAF1 NELFCD NIPSNAP1 NIT1 NIT2 OCIAD1 PFKL PIGU PTCD1 PTGES2 RDH13 RDH14 SEC24A SHMT2 SKIC2 SKIC3 SLC25A46 SLC27A2
SLC39A7 SPR SQOR SUN2 SYMPK TBC1D15 THEM6 TIMM29 TRAPPC5 VCP VTA1

Gene set: PMC9117551-mmc6.xlsx-Pull-down heatmap-Unnamed 2
Study: PMC9117551
